Curated Gene Ontology annotations of one organism
Evidence codes: EXP inferred from experiment; IPI physical interaction; ISS sequence or structural similarity

plasma membrane (cellular component, GO:0005886)
- pvdT (Pyoverdine export ATP-binding/permease protein PvdT): located in, ISS
- Pfl01_2215 (Probable export ATP-binding/permease protein Pfl01_2215): located in, ISS

FMN reductase (NADH) activity (molecular function, GO:0052874)
- sfnF (NADH-dependent FMN reductase SfnF): enables, EXP PMID:27392454

glycerol kinase activity (molecular function, GO:0004370)
- glpK (Glycerol kinase): enables, ISS

identical protein binding (molecular function, GO:0042802)
- lapD (Diguanylate cyclase/phosphodiesterase): enables, IPI with UniProtKB:Q3KK31 PMID:21304926

protein binding (molecular function, GO:0005515)
- lapD: enables, IPI with UniProtKB:Q3KK32 PMID:21304920; enables, IPI with UniProtKB:Q3KK32 PMID:21304926; enables, IPI with UniProtKB:Q3KK32 PMID:22707706
- lapF (Putative cystine protease): enables, IPI with UniProtKB:Q3KK29 PMID:21304920; enables, IPI with UniProtKB:Q3KK31 PMID:21304920; enables, IPI with UniProtKB:Q3KK31 PMID:21304926

protein homodimerization activity (molecular function, GO:0042803)
- hemF (Oxygen-dependent coproporphyrinogen-III oxidase): enables, ISS

transaldolase activity (molecular function, GO:0004801)
- tal (Transaldolase): enables, ISS

glycerol metabolic process (biological process, GO:0006071)
- glpK: involved in, ISS

Organism: Pseudomonas fluorescens Pf0-1
